Pathway: Abciximab Action Pathway
Species: Rattus norvegicus
Database: SMPDB, Enrichment Map gene sets
Identifier: SMP0000265
Note: members projected from human orthologs

Genes (1):
- Itga2b (integrin subunit alpha 2b)
